Organism: Xenopus tropicalis
Source: Alliance of Genome Resources disease annotations
Evidence codes: IEA electronic annotation

Associated genes (1):
- fktn (fukutin): implicated via orthology, IEA based on FKTN (Hsa)

Disease: autosomal recessive limb-girdle muscular dystrophy type 2M
An autosomal recessive limb-girdle muscular dystrophy that has material basis in homozygous or compound heterozygous mutation in the gene encoding fukutin (FKTN) on chromosome 9q31.
Identifier: DOID:0110296
Synonyms: autosomal recessive limb-girdle muscular dystrophy 13; LGMD2M; LGMDR13; limb-girdle muscular dystrophy-dystroglycanopathy, type C4; limb-girdle muscular dystrophy type 2M; MDDGC4
Parent terms: is a autosomal recessive limb-girdle muscular dystrophy
